Disease: pancreatic acinar cell adenocarcinoma
Species: Drosophila melanogaster
Database: Alliance of Genome Resources disease annotations
Description: A pancreatic adenocarcinoma that has material basis in cells with morphological resemblance to acinar cells and is associated with increased serum lipase.
Identifier: DOID:5742
Synonyms: pancreatic acinar cell carcinoma
Parent terms: is a acinar cell carcinoma; is a pancreatic adenocarcinoma
Evidence codes: IEA electronic annotation

Associated genes (2):
- Src42A (Src oncogene at 42A): marker via orthology, IEA based on Src (Rno)
- Raf (Raf oncogene): implicated via orthology, IEA based on BRAF (Hsa)
